# GO0005776 autophagic vacuole

Organism: Homo sapiens
Source: miEAA, miRWalk GO mature

microRNAs (43):
hsa-miR-423-5p hsa-miR-17-5p hsa-miR-505-5p hsa-miR-192-5p hsa-miR-484 hsa-miR-615-3p hsa-miR-106b-5p hsa-miR-125b-5p hsa-miR-7-5p hsa-let-7a-5p hsa-miR-421 hsa-miR-18a-3p hsa-miR-339-5p hsa-miR-378a-5p hsa-miR-331-3p hsa-miR-877-3p hsa-miR-26b-5p hsa-miR-204-5p hsa-mir-877 hsa-miR-130b-3p hsa-miR-92a-3p hsa-miR-19a-3p hsa-miR-16-5p hsa-miR-320a-3p hsa-miR-188-3p
hsa-miR-19b-3p hsa-miR-186-5p hsa-miR-26a-5p hsa-let-7b-5p hsa-miR-1296-5p hsa-miR-215-5p hsa-miR-30a-5p hsa-miR-129-5p hsa-miR-155-5p hsa-miR-374b-5p hsa-miR-373-3p hsa-miR-196a-5p hsa-let-7e-5p hsa-miR-335-5p hsa-miR-324-5p hsa-miR-103a-3p hsa-miR-93-5p hsa-miR-124-3p
